Organism: Homo sapiens
Source: ChEA3 tissue library, colon
Content: genes co-expressed with the factor in samples of this tissue

Co-expressed genes (300):
LRRC24, C1orf52, TTLL4, BORCS8-MEF2B, KXD1, ZNF576, RP11-77K12.1, NDUFA7, OXNAD1, SLC29A3, CDPF1, NAA16, F8A3, GTF3C5, RP11-20I23.3, C19orf53, PIN1, COPE, ATAT1, CCDC159, MRPL43, POLR2I, RANBP3, DDX20, SNAPC2,
NELFE, DHX16, RETREG3, XRCC1, NDUFC2-KCTD14, COMMD7, RBX1, WASH3P, BOLA3, TRIP4, RP11-244H3.4, CAAP1, UBA5, ZBTB17, DR1, INTS4, AUP1, NOL7, BLOC1S4, CHMP6, ZNF232, ECD, RSBN1L, HAUS7, EWSR1,
BBS1, TMSB4XP4, ABCC11, CYTH1, EIF2B1, AC241585.1, SNURF, ZNF226, PEX14, OTUB1, WBP1, C14orf119, ZNF606, TMED5, STX5, DDX49, RP11-196G11.1, EMC4, TBC1D31, PIP4K2C, RNF25, ZNF346, CPSF4, COPS5, RPTOR,
SH3BGRL3, GALT, OST4, GOLGA7, TOP3A, GSS, TCHP, DCAKD, POMK, MARCHF3, PLPP6, FSAF1, GTF2E1, ZNF706, ATF1, CH507-9B2.1, OSGIN1, SPRTN, AC104532.2, ZNF691, GARIN5A, SIRT7, DTNBP1, PLPBP, RP5-874C20.8,
COA4, MRPL34, TMEM143, TMEM230, ANKMY1, BRK1, FARS2, SPA17, AC011513.3, METAP1, PRSS3, SNU13, ISCA1, UBE2E2, CTC-487M23.8, RPP25L, SUPT3H, UBQLN4, RP11-849H4.2, COG1, FOLR2, ADRM1, UBE2L5, MSL2, DNAJC15,
RP11-561C5.4, MFSD8, TRABD, NDUFB6, CCNT2, REEP4, SLC75A1, TENT2, PCTP, MIF4GD, RP11-371E8.4, GATB, FKBP2, PSMD10, ABHD14B, ARL6IP6, ADGRF3, DCAF6, C1orf210, MRFAP1L1, PIK3R2, EXOSC3, NPHP3-ACAD11, CARD19, CAMTA1,
ATP5PF, PEX16, PFN1, ATP6AP1, ORC3, JOSD2, IQSEC2, BIN3, CCL15-CCL14, IGFLR1, CWC22, TBC1D10A, B3GAT3, OGFOD1, PMF1-BGLAP, SDAD1, C20orf96, MUS81, TMEM69, RP11-80H5.5, DDX12P, MCEE, ZNF687, CUX1, RNF5,
PPP1R7, PTPDC1, FLYWCH2, BFAR, ZNF507, RAD23A, SUPT7L, C2orf76, ATP23, SLC35A4, ABHD8, BABAM1, NDUFA3, AIFM2, AC004980.7, ZNF282, MTG1, AC245100.1, ZFP64, PDCL3, SBDSP1, POLE2, ANAPC10, RP4-613B23.5, RNF146,
SGF29, PBDC1, PKN2, METTL14, MPV17, TSLIG1, OGDH, TMEM134, DPY19L2P3, SQOR, SYNJ2BP-COX16, OLFML3, AK8, MAPKAPK3, RABGGTA, ZNF767P, EXOSC5, SNX8, C1orf162, RGS10, POU2F1, CDK2AP2, TPP1, RP11-474G23.1, SPSB3,
ZCCHC10, SPATA2L, TMEM70, DAD1, YIPF2, MAT2B, STK16, LAMTOR1, SGSM3, CDADC1, CENPM, MED22, PAM16, NABP2, SRPRB, RP1-169K13.3, ETFRF1, ABHD13, GNG5, NDUFS7, SAAL1, FASLG, PPDPF, RBIS, NDUFB10,
SOCS4, RP11-26J3.4, LONRF3, DNAJC17, USF1, UBASH3A, IFI35, AL358852.1, CMTM7, ZNHIT6, STAM2, TMEM183A, BRME1, PRR15L, NUDT16L2P, WDR91, TMEM187, NDUFB11, DPM2, MORN2, CTD-3105H18.16, FAM110A, REXO4, TMEM217, SARNP,
MTRR, RP11-404P21.8, PRPF19, KGD4, RNPC3, CARINH, ZBTB45, TAPBP, DYNLT2, DHRS4, C10orf95, CDK9, RP11-497H16.7, TIMMDC1, TBP, DMAC1, FLAD1, FXYD5, ATP5MJ, MAP1LC3A, EAF2, ZFPL1, SCAF1, SNRNP40, B3GNT8

Transcription factor: NRF1 (nuclear respiratory factor 1)
